Macrophage, Choroid plexus
Homo sapiens, CellMarker 2.0

Cell Ontology: CL:0000235
Papers: Global alterations to the choroid plexus blood-CSF barrier in amyotrophic lateral sclerosis. Acta neuropathologica communications 2020 (PMID 32586411)
Tissue: Choroid plexus
Condition: normal

Marker genes (2):
- MERTK (MER proto-oncogene, tyrosine kinase): experiment (PMID 32586411)
- AIF1 (allograft inflammatory factor 1): experiment (PMID 32586411)
